Disease: lymphatic system disease
Species: Caenorhabditis elegans
Database: Alliance of Genome Resources disease annotations
Description: An immune system disease that is located in the lymphatic system.
Identifier: DOID:75
Synonyms: disease of lympoid system; disorder of lymphatic system; disorder of lymph node and lymphatics; disorder of lymphoid system; lymphangiopathy; lymphatic disease
Parent terms: is a immune system disease; is a Hemic and Lymphatic Diseases
Child terms with annotated genes: lymphatic system cancer (260); Hennekam syndrome (1); lymphoproliferative syndrome (300); splenic disease (25); histiocytosis (19); lymphedema (12); Lymphatic Abnormalities (36); Lymphangiectasis (1); lymph node disease (7)
Further genes annotated only to more specific terms: 372
Evidence codes: IEA electronic annotation

Associated genes (76):
- sli-1 (E3 ubiquitin-protein ligase CBL): marker via orthology, IEA based on CBL (Hsa), CBLB (Hsa)
- sox-2 (HMG box domain-containing protein;Transcription factor sox-2): marker via orthology, IEA based on SOX2 (Hsa)
- ceh-30 (Homeobox protein ceh-30): marker via orthology, IEA based on BARHL2 (Hsa)
- rbm-5 (RNA-binding protein 5): implicated via orthology, IEA based on RBM10 (Hsa)
- msh-2 (DNA mismatch repair proteins mutS family domain-containing protein): marker via orthology, IEA based on MSH2 (Hsa)
- ndk-1 (Nucleoside diphosphate kinase): marker via orthology, IEA based on NME1 (Hsa), NME2 (Hsa)
- Y46B2A.3 (Fibrinogen C-terminal domain-containing protein): marker via orthology, IEA based on MUC1 (Hsa)
- bag-1 (BAG family molecular chaperone regulator 1): marker via orthology, IEA based on BAG1 (Hsa)
- pdk-1 (3-phosphoinositide-dependent protein kinase 1): marker via orthology, IEA based on PDPK1 (Hsa)
- cnp-2 (Calcineurin-interacting protein 2): marker via orthology, IEA based on MUC1 (Hsa)
- egl-15 (Myoblast growth factor receptor egl-15;receptor protein-tyrosine kinase): implicated via orthology, IEA based on FGFR2 (Hsa)
- cav-1 (Caveolin;Caveolin-1): marker via orthology, IEA based on CAV1 (Hsa)
- F38H4.4 (Tyrosine-protein phosphatase domain-containing protein): marker via orthology, IEA based on PTPN13 (Hsa)
- cav-2 (Caveolin-2): marker via orthology, IEA based on CAV1 (Hsa)
- cki-2 (Cyclin-dependent kinase inhibitor domain-containing protein): marker via orthology, IEA based on CDKN1A (Hsa), CDKN1B (Hsa)
- age-1 (Phosphatidylinositol 3-kinase age-1): marker via orthology, IEA based on PIK3CA (Hsa), PIK3CB (Hsa)
- lgmn-1 (legumain): implicated via orthology, IEA based on Lgmn (Mmu)
- skpt-1 (F-box domain-containing protein): marker via orthology, IEA based on SKP2 (Hsa)
- gpx-4 (Glutathione peroxidase): implicated via orthology, IEA based on GPX3 (Hsa)
- pvf-1 (Platelet-derived growth factor (PDGF) family profile domain-containing protein): marker via orthology, IEA based on PDGFA (Hsa), PDGFB (Hsa)
- pha-4 (Defective pharyngeal development protein 4): marker via orthology, IEA based on FOXA1 (Hsa)
- sma-4 (Dwarfin sma-4;MH2 domain-containing protein): marker via orthology, IEA based on SMAD4 (Hsa)
- set-16 (PHD-type domain-containing protein): marker via orthology, IEA based on KMT2D (Hsa)
- kin-32 (Inactive tyrosine-protein kinase kin-32): marker via orthology, IEA based on PTK2 (Hsa)
- lam-2 (Laminin-like protein lam-2): marker via orthology, IEA based on LAMC2 (Hsa)
- rho-1 (Ras-like GTP-binding protein rhoA): marker via orthology, IEA based on RHOA (Hsa)
- ZK154.4 (uncharacterized protein): marker via orthology, IEA based on EBAG9 (Hsa)
- bir-1 (Chromosomal passenger complex protein bir-1): marker via orthology, IEA based on BIRC5 (Hsa)
- aat-2 (Amino Acid Transporter): marker via orthology, IEA based on SLC7A5 (Hsa)
- pat-3 (Integrin beta pat-3): marker via orthology, IEA based on ITGB1 (Hsa)
- gpx-3 (Glutathione peroxidase 3): implicated via orthology, IEA based on GPX3 (Hsa)
- abt-2 (ABC transporter domain-containing protein): implicated via orthology, IEA based on ABCA13 (Hsa)
- hmp-1 (Alpha-catenin-like protein hmp-1;Vinculin): marker via orthology, IEA based on CTNNA1 (Hsa)
- bir-2 (Baculoviral IAP repeat-containing protein bir-2): marker via orthology, IEA based on BIRC5 (Hsa)
- ddr-2 (Discoidin domain-containing receptor tyrosine kinase B): marker via orthology, IEA based on DDR1 (Hsa) | implicated via orthology, IEA based on DDR2 (Hsa)
- cri-2 (Putative metalloproteinase inhibitor tag-225): marker via orthology, IEA based on TIMP1 (Hsa), TIMP3 (Hsa), TIMP4 (Hsa)
- aat-1 (Large neutral amino acids transporter small subunit 1): marker via orthology, IEA based on SLC7A5 (Hsa)
- adm-2 (Disintegrin and metalloproteinase domain-containing protein adm-2): implicated via orthology, IEA based on ADAM28 (Hsa)
- cyc-2.1 (Cytochrome c 2.1): implicated via orthology, IEA based on CYCS (Hsa)
- daf-18 (Phosphatidylinositol 3,4,5-trisphosphate 3-phosphatase and dual-specificity protein phosphatase daf-18): marker via orthology, IEA based on PTEN (Hsa)
- sod-2 (Superoxide dismutase): marker via orthology, IEA based on SOD2 (Hsa)
- bris-1 (SEC7 domain-containing protein): marker via orthology, IEA based on IQSEC1 (Hsa)
- cah-5 (Putative carbonic anhydrase 5): marker via orthology, IEA based on CA9 (Hsa)
- par-4 (Serine/threonine-protein kinase par-4): marker via orthology, IEA based on STK11 (Hsa)
- T13H5.8 (Lipid scramblase CLPTM1L): marker via orthology, IEA based on CLPTM1L (Hsa)
- lin-40 (DIOX_N domain-containing protein;ELM2 domain-containing protein): marker via orthology, IEA based on MTA1 (Hsa)
- aat-3 (Large neutral amino acids transporter small subunit 1): marker via orthology, IEA based on SLC7A5 (Hsa)
- trt-1 (Telomerase reverse transcriptase): marker via orthology, IEA based on TERT (Hsa)
- rnt-1 (Runt-related transcription factor rnt-1): marker via orthology, IEA based on RUNX1 (Hsa)
- F55F8.7 (Protein-tyrosine-phosphatase): marker via orthology, IEA based on PTPN13 (Hsa)
- let-23 (Receptor tyrosine-protein kinase let-23;receptor protein-tyrosine kinase): marker via orthology, IEA based on ERBB4 (Hsa); IEA based on ERBB2 (Hsa), ERBB4 (Hsa); IEA based on ERBB2 (Hsa), ERBB3 (Hsa), ERBB4 (Hsa)
- sex-1 (Steroid hormone receptor family member cnr14): marker via orthology, IEA based on PPARG (Hsa)
- cye-1 (G1/S-specific cyclin-E): marker via orthology, IEA based on CCNE1 (Hsa)
- vab-1 (Ephrin receptor 1): implicated via orthology, IEA based on ephb4a (Dre) | marker via orthology, IEA based on EPHA2 (Hsa)
- swsn-9 (Bromo domain-containing protein): marker via orthology, IEA based on BRD7 (Hsa)
- ced-9 (Apoptosis regulator ced-9): marker via orthology, IEA based on BCL2 (Hsa)
- F40A3.3 (Phosphatidylethanolamine-binding protein;Phosphatidylethanolamine-binding protein homolog F40A3.3): marker via orthology, IEA based on PEBP1 (Hsa)
- tcab-1 (WD_REPEATS_REGION domain-containing protein): marker via orthology, IEA based on WRAP53 (Hsa)
- ceh-31 (Homeobox protein ceh-31): marker via orthology, IEA based on BARHL2 (Hsa)
- hmg-1.2 (High mobility group protein 1.2): marker via orthology, IEA based on Hmgb1 (Rno)
- rict-1 (RICTOR_N domain-containing protein;Rapamycin-insensitive companion of mTOR domain-containing protein): marker via orthology, IEA based on RICTOR (Hsa)
- set-11 (SET domain-containing protein): marker via orthology, IEA based on EHMT2 (Hsa)
- F59F5.3 (Protein kinase domain-containing protein): marker via orthology, IEA based on CSF1R (Hsa)
- cki-1 (Cyclin-dependent kinase inhibitor 1): marker via orthology, IEA based on CDKN1B (Hsa)
- sod-3 (Superoxide dismutase): marker via orthology, IEA based on SOD2 (Hsa)
- K03B8.6 (uncharacterized protein): marker via orthology, IEA based on MMP9 (Hsa)
- cyd-1 (G1/S-specific cyclin-D): marker via orthology, IEA based on CCND2 (Hsa)
- cyc-2.2 (putative cytochrome c 2.2): implicated via orthology, IEA based on CYCS (Hsa)
- zmp-5 (Peptidase metallopeptidase domain-containing protein): marker via orthology, IEA based on MMP2 (Hsa) | implicated via orthology, IEA based on MMP3 (Hsa)
- R09H10.3 (putative 5-hydroxyisourate hydrolase R09H10.3): marker via orthology, IEA based on TTR (Hsa)
- hmp-2 (Armadillo/beta-catenin-like repeat protein;Beta-catenin-like protein hmp-2): marker via orthology, IEA based on CTNNB1 (Hsa)
- ZK697.8 (putative 5-hydroxyisourate hydrolase ZK697.8): marker via orthology, IEA based on TTR (Hsa)
- rga-5 (Rho-GAP domain-containing protein): marker via orthology, IEA based on ARHGAP5 (Hsa)
- let-756 (Protein let-756): marker via orthology, IEA based on FGF1 (Hsa)
- zmp-6 (Peptidase metallopeptidase domain-containing protein): implicated via orthology, IEA based on MMP3 (Hsa)
- gpx-5 (Glutathione peroxidase): implicated via orthology, IEA based on GPX3 (Hsa)
